chromosome/plasmid maintenance: abnormal (3-(ethoxycarbonyl)psoralen)
Saccharomyces cerevisiae S288C, Saccharomyces Genome Database phenotype annotations

Parent terms: is a chromosome/plasmid maintenance: abnormal

Genes whose perturbation gives this phenotype (1):
- RNR4 (ribonucleotide-diphosphate reductase subunit RNR4): unspecified, homozygous diploid, UV irradiation (254 nm) | UV irradiation (365 nm) PMID:2693950
